Organism: Rattus norvegicus
Source: Alliance of Genome Resources disease annotations
Evidence codes: IEA electronic annotation

Associated genes (3):
- Mospd4 (motile sperm domain containing 4): implicated via orthology, IEA based on Vap33 (Dme)
- Vapa (VAMP associated protein A): implicated via orthology, IEA based on Vap33 (Dme)
- Vapb (VAMP associated protein B and C): implicated via orthology, IEA based on VAPB (Hsa), Vap33 (Dme)

Disease: autosomal dominant adult-onset proximal spinal muscular atrophy
A spinal muscular atrophy characterized by adult-onset of slowly progressive, proximal muscular weakness with fasciculations and absent/hypoactive deep tendon reflexes, without bulbar or pyramidal involvement that has material basis in heterozygous mutation in VAPB on 20q13.
Identifier: DOID:0111194
Synonyms: autosomal dominant adult-onset proximal SMA; autosomal dominant late-onset spinal muscular atrophy, Finkel type; Finkel disease; Finkel Late-Adult Type SMA; SMAFK; SPINAL MUSCULAR ATROPHY, LATE-ONSET, FINKEL TYPE
Parent terms: is a spinal muscular atrophy
